# Pulsatile Tinnitus

Organism: Homo sapiens
Source: DisGeNET, all sources
Class: Disease or Syndrome

Score 0.3 or more (2):
- IFNA2 (interferon alpha 2)
- NR4A2 (nuclear receptor subfamily 4 group A member 2)

Score 0.1 to 0.3 (14):
- DLST (dihydrolipoamide S-succinyltransferase)
- FH (fumarate hydratase)
- MAX (MYC associated transcriptional regulator X)
- MDH2 (malate dehydrogenase 2)
- RET (ret proto-oncogene)
- SDHA (succinate dehydrogenase complex flavoprotein subunit A)
- SDHB (succinate dehydrogenase complex iron sulfur subunit B)
- SDHC (succinate dehydrogenase complex subunit C)
- SDHD (succinate dehydrogenase complex subunit D)
- VHL (von Hippel-Lindau tumor suppressor)
- SLC25A11 (solute carrier family 25 member 11)
- KIF1B (kinesin family member 1B)
- SDHAF2 (succinate dehydrogenase complex assembly factor 2)
- TMEM127 (transmembrane protein 127)

Score below 0.1, mostly text-mined (7):
CSF2, EMD, GCY, LAMC2, NT5E, PCYT1A, CERNA3

UMLS: C0751559
